# congenital myasthenic syndrome 3A

Organism: Danio rerio
Source: Alliance of Genome Resources disease annotations
Evidence codes: IEA electronic annotation

A congenital myasthenic syndrome characterized by autosomal dominant inheritance of postsynaptic neuromuscular junction defects resulting in prolonged synaptic currents and early-onset progressive muscle weakness that has material basis in heterozygous mutation in the CHRND gene on chromosome 2q37.

Associated genes (1):
- chrnd (cholinergic receptor nicotinic delta subunit): implicated via orthology, IEA based on CHRND (Hsa), Chrnd (Mmu)

Identifier: DOID:0110666
Synonyms: CMS3A; congenital myasthenic syndrome 3A, slow-channel
Parent terms: is a autosomal dominant disease; is a congenital myasthenic syndrome
